peptidoglycan catabolic process (GO:0009253)
Drosophila melanogaster, FlyEnrichr library GO Biological Process 2018

Set type: genes annotated to a Gene Ontology biological process

Genes (12):
PGRP-SC1a PGRP-LB PGRP-LA PGRP-SA GNBP1 PGRP-SC1b PGRP-SB2 PGRP-SB1 PGRP-SC2 PGRP-LD PGRP-LF PGRP-LE
